# 19181379-Table1

Organism: Homo sapiens
Source: Harmonizome dataset GeneSigDB Published Gene Signatures
Set type: PubMedID
Association: gene-PubMedID associations by PubMedID of publication reporting gene signature
Measurement: association by data aggregation

Genes (16):
- TFR2 (transferrin receptor 2)
- GLI1 (GLI family zinc finger 1)
- MYB (MYB proto-oncogene, transcription factor)
- HOXC8 (homeobox C8)
- HEMGN (hemogen)
- IKZF2 (IKAROS family zinc finger 2)
- EGR1 (early growth response 1)
- RUNX1 (RUNX family transcription factor 1)
- EPOR (erythropoietin receptor)
- PUM1 (pumilio RNA binding family member 1)
- DLX4 (distal-less homeobox 4)
- ENG (endoglin)
- KLF1 (KLF transcription factor 1)
- DOK2 (docking protein 2)
- SHH (sonic hedgehog signaling molecule)
- MPL (MPL proto-oncogene, thrombopoietin receptor)

Study: PMID:19181379
Link: http://genesigdb.org/genesigdb/signaturedetail.jsp?signatureId=19181379-Table1
